Organism: Homo sapiens
Source: GenCC gene-disease validity submissions

Genes (1):
- ACAN (aggrecan): definitive (autosomal dominant, Illumina) PMID:9192671 PMID:12888576; supportive (autosomal dominant, Orphanet) PMID:20137779

Disease: osteochondritis dissecans
Identifier: MONDO:0017178
